Gene list: Micronuclei, Chromosome-Defective (part 1 of 3)
Species: Homo sapiens
Database: Harmonizome dataset CTD Gene-Disease Associations
Link: http://ctdbase.org/detail.go?type=disease&acc=MESH:D048629
Set type: disease
Association: gene-disease associations by manual literature curation
Measurement: association by literature curation

Genes (6881):
XRCC1, ERCC4, XPC, XPA, APEX1, EPHX1, GSTM1, CYP2E1, SLC6A3, GSTT1, CAT, IL6, FOS, CASP3, TP53, TNF, CDKN1A, NQO1, SOD1, CYP1A1, IL1B, JUN, HMOX1, NFKBIA, GSR,
BAX, MAPK1, BCL2, BTG2, GADD45A, CCL2, GSTP1, CYP1B1, FAS, CXCL8, SOD2, GSTA1, MAPK8, GCLC, MAPK3, SRXN1, CCNB1, HSPA1A, PCNA, PTGS2, NOS2, IL1A, MYC, CASP9, HSPA8,
COL1A1, FN1, IFNG, ABCC1, IL4, CYP1A2, TRIB3, RELA, GCLM, DDIT3, CCND1, SERPINE1, GPX1, PARP1, GJA1, HSPA5, VEGFA, MDM2, ANXA1, NFE2L2, CDK1, HBB, IL10, GSK3B, SPP1,
AKT1, TGFB1, PMAIP1, PRDX1, HPRT1, IER3, BDNF, DNMT1, EGR1, CDKN1B, NR3C1, KIF20A, IL2, H2AX, ALB, VIM, SGK1, TXNRD1, MT2A, S100A8, MAPK14, STAR, DUSP1, TNFSF10, STAT3,
BUB1, CREB1, FOSL1, BAD, VCAM1, S100A4, CEBPB, TIMP1, NFKB1, CSF2, CASP7, HIF1A, GPX2, EGFR, ESR1, CD44, PIGA, DDIT4, SLC2A1, CDKN2A, CCL5, CXCL12, GDF15, RGS16, MPO,
IGF1, ABCB1, CCNA2, STAT1, GPX3, KLF6, CXCL2, CYCS, CHAC1, ALDH1A1, XBP1, MMP2, OGG1, AHR, TNFRSF1A, ATF4, PRDX6, ARNT, GSS, POR, CCNG1, TLR2, ICAM1, TSC22D1, COL1A2,
HSP90AA1, MAPK9, RB1, CCL3, ALDH2, CYP3A4, CP, PLAU, HSPA1B, HRAS, TFRC, TYMS, NR4A1, ISG15, BCL2L1, MMP9, BIRC3, MSH6, CCND2, TNFAIP3, PPARG, RAD51, PRKCB, APAF1, LHB,
MKI67, ID3, LGALS1, IGF1R, SYNCRIP, ANXA5, ACTA2, DUSP6, GADD45B, GAPDH, SQSTM1, CYP11A1, SLC7A11, TOP2A, PTTG1, CXCL1, TNFRSF10B, CCN1, CASP4, CASP1, PDIA3, GUSB, VDAC1, FASLG, BLM,
CDK2, PPP1R15A, ABCC4, ATXN1, MSH2, INSIG1, MAP3K5, BRCA1, ATF3, EGR2, SLC3A2, DUSP4, CASP8, MT1A, ALPL, CCL4, GLS, IKBKB, CXCR4, GHR, BTG3, CD59, CALR, GSTM2, CDH1,
BNIP3, KRAS, SESN1, GSTA3, SP1, MGMT, GSTM3, CHEK1, CDC25C, HMGB2, ID2, G0S2, ABCC2, CAV1, CDC20, PTK2, FZD1, CYBA, EMP1, UBE2C, MMP3, LMNA, FYN, GGT1, TGM2,
MAP2K2, KEAP1, EEF2, TLR4, TXN, TNFRSF12A, DNAJB1, CLU, PRLR, ESR2, BIRC5, PELO, CCNE2, PER2, PHLDA3, EDNRB, NCF2, DAB2, TRIB1, SLC2A2, NFYA, HSP90B1, PPM1D, IRF1, PUS3,
ODC1, AR, HSPD1, EDN1, ATP1B1, S100A9, SNCA, ABCG2, RASSF1, BAMBI, PIK3R1, LGALS3, SERPINB2, HSPB1, IL12A, TIPIN, HSF1, CTSB, HGF, LHCGR, CXCL10, HMGCS1, MAFF, ATP2A2, TANK,
RUNX2, NGF, MAP2K1, ACTB, CCNE1, SFN, FDXR, BTG1, LIF, KLF4, MMP1, CD14, CTNNB1, CAMK2D, ANXA2, BBC3, CD36, TIMP2, APP, PRL, SULT1A1, GSTA2, UTP3, ABCC3, CHUK,
HMGCR, SLC40A1, XDH, PRKCD, HSPE1, HSP90AB1, IDI1, EIF3A, SREBF1, GCH1, GSTA4, MFGE8, HACD4, DKK1, FOSB, H1-2, CTH, CHEK2, SESN2, SLC30A1, JAG1, NUSAP1, RTN4, MAP3K8, MCM10,
CDK4, AREG, CRYAB, ALDH3A1, CHI3L1, RPS27L, ATP5F1B, IFIT3, MPZL1, SRC, PIM1, TNFAIP6, HBEGF, SLC1A5, CRP, TNC, TAP1, GPT, UGT1A6, ATM, ATP5F1A, STMN1, KPNA2, ENPP2, IER5,
PLAT, PTEN, SLC38A2, G6PD, BACH1, TUBA4A, ADM, CDC6, TNFRSF1B, HSPA4, NCAPH, NFKB2, NEDD9, LITAF, JAK2, TERT, IFRD1, B2M, CITED2, GPAM, CPT2, FGF2, IL12B, FTH1, MSMO1,
PPP3CB, DUSP14, RELB, UGCG, BCL6, TIPARP, CFLAR, IL13, CAVIN2, GFAP, GATA1, SFRP2, CENPF, RAD50, IRS1, CCL11, GOT1, GPX4, KRT8, PGK1, CDKN1C, CCND3, SLC19A2, SDCBP, BLNK,
PELI1, APH1B, CYB5A, HMGA2, ZBTB24, HMGB1, CEBPA, TMPO, ABCC5, DNMT3B, TK1, FLT1, IL11, DUSP5, COTL1, NFIX, KDR, PGR, BAK1, TPM1, EIF4EBP1, PPARA, GATA3, KRT17, ZFP36L1,
TRIP13, MR1, PXDN, FOXO3, NFIL3, SAT1, HBP1, GRIA3, MGST2, IFNGR1, NCF1, DNMT3A, NUPR1, HMOX2, ARRDC3, CREB5, DNAJC9, GADD45G, TJP1, CCL7, MARCKS, PMP22, PRNP, SPARC, F3,
CDCA8, PDCD4, SLC7A5, RCAN1, CDK6, LCN2, KRT10, CENPA, KAT2B, RPLP0, ATP2B1, ETS2, COX5B, YWHAQ, ANKRD12, C3, CDKN3, ANXA3, PLK1, UNG, CCNG2, GRIN1, PLA2G4A, LDHA, TF,
SCARB1, GLUL, CDC25B, PKM, POU5F1, FABP4, MTHFD2, PROM1, DCLRE1C, HDAC1, SMAD2, EPHX2, NFKBIZ, LY6E, PIR, PRC1, KITLG, CYBB, RRM2B, CXCL16, ALDOA, PRMT1, IFITM1, CD74, BCL2L11,
NOX4, AVPI1, CASK, CTSS, FHIT, IFIT1, MYB, ACSL1, TNFRSF21, ITGB3BP, XAF1, CLTC, AURKA, ITGAM, TXNIP, SFRP1, IL13RA1, ZFP36, CCNB2, MAP1LC3B, CABLES1, PHLDA1, GUCY1B1, ISG20, TMEM97,
RAN, UHRF1, RAF1, MBP, AURKB, NTF3, NRG1, RASL11B, MID1IP1, IL1RN, TH, FASN, TAT, ALAS1, CAPN2, TNRC6B, ERCC2, PSRC1, NUCB2, FKBP5, GJB2, BSCL2, NTRK3, NOS3, SOCS3,
FOSL2, HSPA2, ALAD, PDCD5, CD69, IL1R1, CKS2, COL4A1, IL1R2, BMAL1, IL23A, ZMAT3, CLDN1, LOX, ENO1, AXL, NAP1L1, NOL3, PTGS1, PHGDH, DAPK1, RBP1, G6PC1, MIF, ERBB2,
E2F1, FANCG, DDR1, TRAP1, MMP12, UBR2, EPSTI1, BAG3, PSAT1, CDKN2C, BIN1, OSGIN1, HNRNPA2B1, DCN, DNAJB4, LRRC47, CCL20, CASP2, FST, RNF19B, NFE2, SUB1, FABP5, RRAD, NFIB,
TGFBR2, IL5, WWOX, LY96, SRD5A1, ADRA1B, UBD, CEACAM1, APOE, DNAJB5, PHB1, FLI1, STK17A, COX7A2, NFKBIE, DUSP2, CTSD, BLVRB, LAMC2, EXO1, NID1, DDB2, PLK2, MUC5AC, VCL,
GSTM4, THBS1, AIFM1, SETMAR, TRIM2, IL1RAP, S100A6, CCT5, RBPMS, KRT18, LHX2, PALS2, NTRK2, RAC1, ESD, HES1, BECN1, TSC22D3, NREP, ALOX5AP, ZNF45, SIRPA, ADH7, PPARGC1A, ATF2,
KIF23, ASNS, ERCC5, LOXL2, CFD, XRCC4, MSI2, TIMM17A, ARG2, DNAJB9, ITPR1, USP18, BCL2L2, VCP, PNRC1, SELENOW, FDPS, VWF, PRKDC, MGAT2, TKT, SLBP, NRN1, AIF1, RACK1,
KIF20B, IFIT2, TMEM185B, MGST1, EREG, DGAT2, XRCC3, MELK, PARD3, PRICKLE1, MMP23B, SLC2A6, MTOR, INHBA, CFB, S100A10, ASS1, NME1, BCLAF1, TRAF2, ELF3, TGFB2, LDLR, F2R, ITGB8,
PTPRE, SLC16A6, COQ8A, RBBP4, MAOA, AQP1, DET1, TRIM32, NFKBIB, SPHK1, STC2, NDRG1, CASP12, NR4A2, YARS1, PSME4, PROCR, CKAP2, PIK3CD, UGDH, HSD17B2, CD9, EIF4E, SOD3, BMP2,
HAMP, POLB, KYNU, TPM3, TCP1, PTPN3, COX17, ATXN3, ARHGAP18, MMP13, FSHB, FDFT1, ZNF232, DMRT1, ARHGEF6, CD22, ELMO1, RGS20, CDC25A, NR4A3, PLPP3, BAG1, SQLE, DHFR, TFF1,
EZR, IL33R, GDNF, PTK2B, TSLP, TFDP2, MEST, PSPH, SUCLG2, PLAUR, ORAI3, LPAR1, MLH1, PTPRC, IGFBP5, THBD, IRS2, CCN2, NR1I3, SPR, IGFBP1, PDGFA, AHRR, MAPKAPK2, ASAH1,
TGM1, JPT1, RPL5, RABGAP1L, PRKAB1, IDH1, KLF10, SLC39A14, PLK3, SLC25A4, CYFIP2, ECH1, ARRB1, FLNC, TRIB2, HEPH, CACNA1A, LMO7, MCM4, CD48, RPS6, EEA1, STAMBPL1, GNA11, CELSR1,
TPX2, S100G, ID4, PDGFRB, MAP2K6, CX3CL1, RBM18, PTP4A1, LRRFIP1, SERTAD1, MAP2K3, GMNN, BRCA2, HOMER1, NUCLEOLIN, AHNAK, SLC1A4, SEMA6D, GPHN, PLD1, MCM5, ERP29, GSTK1, PERP, PPBP,
PRKCH, RGS2, KRT19, DNAJA1, ATP7A, LRP1, CENPE, ARHGDIA, MAPKAP1, RPS6KB1, GSDME, WWP1, RPL7, EIF4G2, DTL, APOBEC1, SCD, PHLDA2, LIG1, POLE2, KLHL24, ATF5, TUBB6, TNFRSF11B, SLC22A5,
CXCL5, SMAD3, NR1D2, MAT2A, SLC7A7, EPS8, MDH1, RAB14, CLDN7, RDX, ACLY, ATP1A1, RFC1, RGL1, PLEKHO1, CDCA3, FHL2, IDH2, ECT2, TTK, ENC1, MKNK2, FSHR, CACNA2D1, TPP1,
CRIP2, SRSF5, TBL1XR1, ARHGAP19, HSPA4L, EGR3, TGFA, FARS2, RPL37, ROBO1, FAR1, FGB, CHPT1, IFITM3, CDA, ACACA, NEK2, SDHA, YWHAZ, GSN, TGIF1, STOM, ATP5MC1, ERCC1, AKR1B10,
PLIN2, NR1I2, TMTC2, CLYBL, PLCG2, CAPZB, CD3G, IRF2, USP3, TNS4, RACGAP1, IRF7, CYP2C8, CYP3A5, ACHE, ITGAX, NT5DC2, EMP3, H19, ARL6IP5, CHAF1B, SRGN, MGP, RRM2, TAC1,
PDGFRA, LPL, OCLN, RAD51AP1, TIMM23, MT-CYB, GPM6B, CYP19A1, BOK, RAD51C, ENDOG, GPAT3, SPON1, RAC2, PDLIM1, ITGA6, KLF2, ZFAND2A, NRP1, MCM2, DHCR7, ACOX1, SIRT1, CERS4, FILIP1,
SNAI1, ACAT2, ADA, FKBP4, GBP2, COMT, PSMD12, CAST, AFP, RHOC, DIO3, CNN3, F8, G3BP1, LRPAP1, REV3L, CALML4, TMEM140, PBK, PLS3, SPON2, CYP17A1, PCM1, PIK3R5, POLR1B,
AIFM2, SEC62, ME1, PRKCA, TP53TG1, HINT3, MB, PTGDS, SDC4, ZFP36L2, EFNA1, TPD52, EIF2A, CCR5, LAMA5, CYP2B6, ITGB2, FGFR1, HSD3B1, EGF, PPIF, FMO2, RBM25, LPXN, PMS1,
TNFRSF8, RTKN, FOXJ2, SLC16A1, LMNB1, OGT, PLSCR1, PDE4DIP, SOX17, CCN5, CCNY, ANKRD44, PTP4A2, RBM47, PLCB1, PCK2, ENTPD2, MAP3K12, RPL13A, NCALD, KLF13, TCF19, RBM3, CXCL11, TUBA1A,
PDIA6, AKR1C2, SERPINB8, CRABP1, ANK2, PRDM1, DYNC1H1, KALRN, KLF12, RALGDS, TINF2, TPP2, FOXP1, MYO1B, TOB1, DLD, TLR3, MOK, CDCA2, TRADD, P2RX7, LMCD1, SLC16A3, IER2, PAICS,
SRM, IL7, CPS1, SLC20A1, IL18, TRIM24, RAB8B, TM4SF4, GNL3, RARB, BCL2A1, PRIM1, CLIC4, CLK1, ACTG2, POLA1, AKAP9, TNFRSF19, MYH10, CHIC2, TNFRSF10D, CDC50A, LDHB, HNRNPR, COX6C,
UTRN, LATS2, VAMP8, TEF, JUND, PEBP1, SULF2, KRT5, DFFA, TGFBR1, CDT1, CPE, NDC80, GRN, GJB1, MCM3, HADH, ABLIM1, EEF1D, DHX9, RHBG, GLT8D1, MYO1A, MED10, ZDHHC14,
UCP2, CDC42, GEM, OGDH, TALDO1, ATR, S100P, ADD3, PDK1, UCHL1, ACTR3, WWTR1, ARRDC2, SLC67A1, FAM107B, TNFRSF11A, AKR1C3, FGF1, HSPH1, COL5A1, MAP2K4, SLC6A8, INHBB, NFIA, JAK1,
TNFSF11, CD40, ATRNL1, MCOLN2, KRT80, BLCAP, PAH, HIPK2, NFAT5, SLC22A4, CASP6, PDGFC, COX6A2, CD52, CXCL9, FABP3, RRAS, CD274, RPL17, TSPAN8, F11R, CYP7A1, AKR1C1, ACO2, BUB1B,
ALAS2, RFC3, KIF1B, NR2F2, SERPINE2, MIR21, VMO1, ANKRD13C-DT, CAMKMT, POMC, P2RX4, H4C3, DAPK3, APRT, PLP2, SEPHS2, TPI1, TDP2, MET, EPO, S100A14, STARD13, PURB, CD86, TNFRSF9,
PML, NIP7, PRICKLE2, RCL1, CRAT, BBS9, SSBP2, SMC6, PCMTD1, RARA, CYP7B1, VLDLR, SLC11A2, SLC6A13, FXYD5, LTBP1, NCAPD2, EIF4B, XRCC5, S100A11, PLOD2, SOCS1, TSPO, KLF9, PGAM1,
HMGA1, XIST, SLC25A23, TOR1A, PARP9, PLEK2, PRIM2, EMP2, CTTN, TNS3, CDKN2D, IGFBP2, NEFL, PPIA, SHC1, SPC25, FABP1, GSTA5, CYP24A1, SEC61A1, GNE, ALDH3B1, TFAP2A, IFIH1, FUT8,
DICER1, COL8A1, SOAT1, BIRC2, FHL1, LEF1, PDE4B, WDR12, MECOM, MRPL49, CILK1, IKZF1, ERC2, RAP2B, TRIAP1, IRF4, GH1, ID1, CREM, SLC1A2, ELOVL6, ITGAV, VNN1, CIRBP, ALCAM,
ACSL4, PLD2, RPA2, MPG, RPS3A, SERBP1, PPP2CB, ITPR3, SELENOP, ANGPTL4, PINX1, MSC, ISG20L2, VPS13A, ADSS2, FCHSD2, PTRH1, CEP57, NDUFS2, RRAGC, KAT6B, GCNT2, IFI27, GPT2, SOX18,
PTMS, HTRA2, PTX3, AKAP12, HELLS, PTGR1, BID, MT1H, ELL2, RPS6KA5, TM4SF1, ARHGDIB, NEDD4, GM2A, RND3, SLC27A2, CLDN4, RPSA, ACSL3, IFT88, DIAPH3, TRERF1, ONECUT1, GALNT7, ATOX1,
NPDC1, GTF3C2, RRAGD, MLPH, PTP4A3, NRIP1, CSTB, ASPM, GPC1, PDHA1, RFC5, FLNB, DNAJA2, SLC39A10, DBN1, KIF22, KCNJ2, ERGIC1, DCTN6, COA7, ATRX, IGFBP6, MAF, ACADM, GRIN2A,
DIO2, RPS12, PBLD, FXN, DLG5, JCHAIN, GNAZ, SLC44A4, CUL4A, MED13L, ARID2, MARS1, SH2B3, INCENP, FSTL1, RRAS2, MAD2L1, CHAT, PON2, MVD, GLRX, ERRFI1, RGS3, SLC23A2, NBN,
CTNNA1, LXN, GRPEL1, EIF4G1, ATP1B3, RETSAT, PDPK1, STAT2, HNRNPH1, GRIN2B, TMEM163, REV1, DNAJB2, EPS15, ATG12, TNFRSF14, MPDZ, ZNF544, UBC, TCF4, ACTG1, SOX4, CFL1, CST3, CYP2D6,
EIF3M, EIF3F, CNOT6L, PPP1R16B, COX5A, HMBS, CDH13, TP53INP1, WSB1, CNN1, PTAFR, ZBTB20, TAGLN, TUBB, HSPB8, CXCL3, NMI, JARID2, ZMIZ1, AQP3, ARHGAP22, AHSA1, JDP2, PLXDC2, JUNB,
SLC26A1, PGD, DST, EGLN1, MED1, NOCT, PDLIM7, GOT2, AKR1B1, ANXA4, WEE1, PRKCZ, PON1, BMP4, FGFR2, TPD52L1, TXNL1, IHH, SMC4, SLC27A1, SAA3P, MRM2, MX2, CROT, CFDP1,
POLR3H, IGDCC4, UBR1, CCDC117, ING4, MEIS2, ABCB6, PMS2, MAGED2, SHISA2, SFXN4, TFEC, CD83, HERPUD1, CHKA, CDH11, FUS, AK1, PAFAH1B1, CSRP2, SRSF2, SORT1, ANGPT2, NSDHL, IFNB1,
KLF5, MMP7, SELENBP1, INPP1, RAP1GAP, TUBA8, FNBP1L, PDLIM3, LTBP4, ARHGAP5, DAD1, IGFBP7, MME, SLC7A2, MT1X, ANKRD1, ATP1A2, TNFAIP2, EPB41L2, RAB6B, CCDC51, NIPSNAP2, SEC22A, BCAS1, CD55,
ACAA2, PLCG1, GRB10, P4HA1, CDC42EP3, AARS1, SFTPD, ABCF2, PDLIM5, FUCA1, CARD10, LRBA, GPX7, ATP7B, MT1G, TNS1, C5, TGFBI, CPNE8, TENT5A, COLEC12, PYCR1, TRIM26, LTV1, FKBP1A,
FAT1, EEF1G, DCLK1, AHCY, NOLC1, SPAG5, NINJ1, TFF3, INHBE, PTH, ROCK1, ITGB5, MSR1, SDF2L1, MT1E, WARS1, TRAF1, SNAI2, CSRP1, GATA2, SERPINB1, BDH2, CENPI, STEAP1, TNNI2,
FRMD4A, MAPK7, YPEL5, EEF1A1, NCOA2, GSTO1, P4HB, PAM, PSMA2, FOXA2, GNRH1, WDR19, MARS2, PKIG, POLR3B, TBC1D15, NKD2, MCOLN1, RAB2A, PPP2R3A, TSGA10, FAR2, RNF144A, IKBIP, SLC4A7,
MKNK1, NUP153, S100A13, PNN, HMGN2, IKBKE, PASK, LHFPL6, GOLGA4, COX7B, PAK3, PRKCE, CD38, MYD88, NPM1, MT3, CYP26B1, MALAT1, PRSS23, FMO5, TIMP3, ITGB1, TNFSF9, SERPINF1, C1QA,
NECTIN3, RPS20, EDN2, FOXP2, HHIP, TMEM158, CENPU, NCEH1, LGALS2, MYO6, GABARAPL1, MACO1, TMX4, ZFYVE16, FBXL4, EXOC4, MLF2, NDUFA9, ZBTB4, CFH, STAT6, TFPI2, MECP2, ICOSLG, N4BP2L1,
STRA6, WDHD1, PPRC1, UBE2H, IFITM2, GSPT1, RRBP1, ITGA2, CD47, PPP2CA, NOS1, FGG, DHCR24, SIDT2, ASXL2, B4GALT5, ABCA12, DDX50, PKN2, DOP1B, H2AC18, HNF4G, LRRC8C, DUSP13B, STX12,
AEN, SLC4A2, RAD54L, PLEKHF1, IL4R, ACBD3, SLC7A8, CRYL1, RUNX1, TOPBP1, CYP26A1, THRSP, NR5A2, TXN2, F2RL1, ECE1, MAPK10, ALDH1A3, MAFG, MUC1, PARK7, IGFBP3, KRT15, LSR, PTBP1,
TNFSF4, UBE2N, NUDT7, LIMA1, PTPRG, PPM1A, RXRA, ZFP91, RASGRP2, MYL12A, LHX6, PRPF40A, LRRC8D, SRR, ARID4A, RPL26, GBP3, RPL6, RNASE4, ZBED1, TMEM156, UTP6, IFT172, GOLGA1, TOP3A,
RTTN, EPAS1, ABCA1, NID2, TMEM37, CDH17, MAP4, DKK3, CNTF, DDX5, CCT6A, CDH5, SLCO3A1, CGREF1, PPP1CB, RCAN2, CSF1R, PF4, COX4I1, TSHB, CKB, GAD1, MAT1A, BIK, PGLS,
MPHOSPH6, MCCC1, PDZRN3, MS4A7, GLRX2, GNG4, GDPD1, PFAS, HSPBAP1, NMNAT2, RTN4IP1, QKI, KBTBD11, CDX2, TNFSF13B, SH3PXD2A, SLC2A8, MT4, EVI2A, XRCC6, MRPS6, USP14, RGCC, MAPK6, GAB1,
MMD, MMUT, TTN, SPARCL1, GBP1, GART, HSD17B11, HDAC4, SKAP2, LAMP3, RPL27A, P2RY1, CISH, VCAN, RPP21, NPY, BEX1, SIPA1L2, RAPGEF3, CBLL1, INSM1, P2RX5, WDR45, EHF, CLK3,
BAG6, LAT2, MAD1L1, ADAMTS2, NETO2, PAK6, CUL5, GPCPD1, MOSPD1, LSS, NR1H3, FEN1, AQP4, C1QB, NDRG2, LGMN, GARS1, RHOU, ENG, LGALS8, FSCN1, SFXN1, FIGNL1, ST13, TGFBR3,
FCGR2A, RUNX3, ATP2B2, IL16, AGT, RORA, CANX, SDC1, TBX3, SLC2A5, DPYD, MCM6, ADCY3, CHCHD3, NASP, TNFRSF25, MXI1, ABHD4, FADS3, IL18R1, S100A3, MDM4, SPRR1A, CYP2F1, PSMC3IP,
NIF3L1, TMED3, ARHGAP24, ARPC4, PPP4R3B, SLMAP, PHLDB2, ST3GAL2, ITGA5, CCNA1, SLC31A1, ETS1, BRAF, MCM7, CD40LG, SLC22A1, CAPN1, NOTCH1, CDH2, INTS15, A2M, PLA2G2C, SLC29A1, RFX7, HHAT,
SPTBN1, ZFP62, PIP4K2C, VPS50, LCAT, GATA6, GLIPR1, CH25H, KRT14, DBF4, CORO1A, NDUFS1, SLCO4A1, POU2F1, CBR1, TMC5, CRADD, CLSPN, BCO1, IMPACT, PCF11, CCDC85B, WLS, ST6GALNAC2, AGER,
FOXM1, ALDH6A1, DHRS3, SFPQ, FMO1, BASP1, PLA1A, HSD17B6, IRAK2, CACNA1G, PABPC1, COL18A1, EIF5, SLC2A3, SORBS1, OPTN, HNMT, DKC1, DMBT1, MMP8, SGMS1, ETV5, CCT3, SUCLG1, RGN,
SLC12A2, ALG2, ANAPC5, SERINC1, WDR46, GP1BB, CMTM6, GNG7, USPL1, RTP4, IGF2BP3, PNKD, PHB2, MOCS1, HECA, SIVA1, RPS27A, ABR, TMEM43, PIP5K1B, HMGCS2, SCRIB, POLR1F, KLHL26, TCP11L1,
ARL8A, TRIM39, AQP9, CBR3, PROC, DCK, CHAF1A, CCL1, APLN, MDH2, MAP3K6, TAGLN2, CS, BMPR2, CYP2C9, KCTD15, GPC4, SLC38A3, DAAM1, BANF1, POLH, CCRL2, EIF2AK4, PLEKHA5, PHF11,
TP53I3, MT1F, HYOU1, BSG, KPNB1, RAD23B, STIP1, CTSC, CPT1A, MAP2, SMAD7, PDK4, ISYNA1, CEL, LRP2, ANP32A, ENTPD5, BDH1, PRDX2, CEP55, FANCD2, LAMC1, VTN, EIF4A2, PTN,
ANAPC1, PRTN3, ERCC3, CLK4, EXOSC4, ARMCX3, EEF1B2, EIF4G3, ICA1, FEZ1, LGSN, TBC1D8, AHCYL1, NADSYN1, GTF3C4, EDA2R, CCDC28A, SSH2, U2SURP, NUDT15, CC2D2A, TIMM17B, GTF2E2, APOBEC3C, BNIP3L,
TRPA1, SLC1A1, SPDL1, NCAPG2, IVL, CCT2, GAS1, PLA2G2A, HK2, ACE, FOXN3, ZFHX4, SRSF11, POLE3, NDUFA13, GEMIN4, EML4, STAU2, SLC35D1, CSDE1, PIK3CB, PHF20L1, CDCA5, MYLIP, TDO2,
ATP8B1, SSTR2, SIK1, SOX2, CAMK4, CYB5B, CYP2S1, SPRY2, PPARD, ADIPOQ, ADRA2A, IGFBP4, ATF6, HAL, SNRPD2, PHF21A, TRDMT1, PRR15L, DAZAP1, UBE2Q1, NIPSNAP3A, OLFML3, GNAQ, PHEX, TNFAIP8,
RPS6KA1, PSMC2, GINS2, RASA3, SPRED1, SH3GLB1, YRDC, GNA14, SCLY, GMDS, PAFAH1B3, ST8SIA4, TRA2B, PLXNB2, NCF4, EHD4, OAS2, EP300, FKBP11, CCL22, AK2, H1-0, P2RY2, PA2G4, BHMT,
LEP, ETHE1, MSRA, MYBBP1A, ROR1, KPNA4, ABHD3, FGF12, REEP5, JAM2, UPF3B, FOXJ1, DRAM1, TENT5C, TLE4, CLOCK, FOXC1, HAO1, NR1D1, KIT, SOCS2, ITGA4, LAMB3, MTUS1, NFATC1,
LGALS3BP, CAPG, NQO2, USP2, TLR10, ZNF202, DDX4, USP34, PPP1R37, SLC19A3, NBEAL1, LMBR1, RNF113A, TRIP11, RNGTT, PHF20, BRWD3, MKRN1, ADH6, ABHD15, CCHCR1, KCNN4, NR2F1, SHCBP1, PSMC4,
ASF1B, GRB2, COL14A1, PSMD11, CBX7, ABTB2, CSF2RA, MATN2, CPM, COL5A3, CLEC2D, NDUFB2, CHRNB1, TDRD7, GPI, ZDHHC2, DEPDC1B, SELPLG, NFE2L3, CISD1, LACTB2, MC1R, PSME3, RPS5, ZC3HAV1,
CDV3, NR5A1, HSD17B3, ST6GAL1, CAMK2A, LUM, CCR7, SLC22A3, LPCAT1, SLC31A2, NFATC4, CSRNP1, CAMK2G, IER5L, HLA-C, CDC27, SYNGR1, ZFAND5, ACVRL1, G2E3, TGOLN2, RAB3B, FAM13A, RSF1, MAD2L2,
IMMP2L, SORCS2, TMEM204, RAD51D, PHC1, WASHC3, TBPL1, VAPA, CCDC28B, RHOH, BLOC1S2, MYO9A, CAMSAP2, NUDCD1, TDRD3, NOL6, HUWE1, STING1, CCNB1IP1, ZBTB2, SPOCK2, TMEM147, RBM34, SNX25, FAM171A1,
FAU, C1QTNF6, MTMR11, ARMC8, PSMB8, NUF2, CD63, HADHB, ANLN, GAP43, CYP51A1, DPP4, RPS6KA3, SLC6A9, HHEX, PTPRF, APCS, MAL, ITGB3, CLMN, IP6K2, MAP7, MAPKAPK3, CENPM, SPAG9,
RASSF4, DTNA, FBXO9, LBR, CCN4, SRF, CYP3A7, PCCA, TSPAN7, TFF2, RAD18, USP1, TRPV1, MYH7, PSMB4, CAMK2B, RSAD2, SMOX, EFNB2, ANGPT1, SAA1, BDKRB1, HOXC9, VPS13C, PHAX,
TTC27, IFT70B, KLHL12, LSM5, ETFRF1, SYF2, AKIRIN2, FNDC1, MRPS26, TM9SF3, NDUFA12, GABPB2, MGAT3, UBR5, WRN, DZIP3, RASIP1, RRP15, HERPUD2, MED27, DERA, METTL6, VPS33B, NOB1, PDS5B,
FAM13C, CDKN2B, MGLL, ITGA2B, NUCKS1, FANCC, NMT2, ENDOD1, BTF3, RAB20, ADRM1, PSD3, NAB1, MLLT11, PRKCQ, GMPS, CDC42BPA, SRPK2, CKS1B, ADAM17, GPER1, ACADL, HAS2, AVPR1A, GSTZ1,
SCD5, HTATIP2, IL33, CA3, ADH1A, DUSP10, MVP, BRIP1, RAB27B, ERCC6, ANTXR1, GNB2, POLE, GALM, DYRK2, LYPLA1, ZWILCH, CTNNAL1, SIRT2, DDR2, GPR137B, SERP1, NEXN, CRYM, HINT1,
MYOF, C6, FRY, TGFB3, FAM76B, FOXF2, RPAIN, B4GALNT1, SCFD2, SNTA1, SETD6, STRN, DERL2, RAD52, EIF1AY, PNPT1, PALB2, PIGQ, SNRPE, SUMO2, BPHL, NOP16, VCPIP1, TTC7B, CSGALNACT2
